Organism: Homo sapiens
Source: Rat Genome Database disease ontology annotations
Evidence codes: IAGP association of genotype and phenotype; IEP expression pattern

Genes annotated directly (5):
- CRP (C-reactive protein): treatment, IEP PMID:2859021
- HFE (homeostatic iron regulator): IAGP PMID:30657865
- MBL2 (mannose binding lectin 2): IAGP PMID:12375325
- MMP3 (matrix metallopeptidase 3): IEP PMID:11796404
- PECAM1 (platelet and endothelial cell adhesion molecule 1): IEP PMID:22211720

Shown not to apply (1):
- CRH (corticotropin releasing hormone): no association, IAGP PMID:12051390

Disease: polymyalgia rheumatica
A collagen disease that is characterized by pain, stiffness, and tenderness of the proximal muscle groups including the shoulder, pelvic girdle and the neck.
Identifier: DOID:853
Synonyms: Forestier Certonciny Syndrome; Peri-Extra-Articular Rheumatism; Rhizomelic Pseudopolyarthritides; Rhizomelic Pseudopolyarthritis
Parent terms: is a rheumatic disease; is a myopathy; is a primary immunodeficiency disease; is a collagen disease
